Roundabout signaling pathway (GO:0035385)
Homo sapiens, miEAA, GO Annotations indirect mature

microRNAs (162):
hsa-let-7e-5p, hsa-miR-101-3p, hsa-miR-1185-2-3p, hsa-miR-122-5p, hsa-miR-1227-5p, hsa-miR-122b-5p, hsa-miR-1233-5p, hsa-miR-124-3p, hsa-miR-1245a, hsa-miR-1252-3p, hsa-miR-125a-3p, hsa-miR-128-1-5p, hsa-miR-128-2-5p, hsa-miR-1287-5p, hsa-miR-1304-3p, hsa-miR-133a-5p, hsa-miR-133b, hsa-miR-1343-3p, hsa-miR-142-5p, hsa-miR-146a-5p, hsa-miR-146b-5p, hsa-miR-154-5p, hsa-miR-155-5p, hsa-miR-185-5p, hsa-miR-193a-5p,
hsa-miR-200b-3p, hsa-miR-200b-5p, hsa-miR-200c-3p, hsa-miR-2054, hsa-miR-208a-5p, hsa-miR-208b-5p, hsa-miR-214-3p, hsa-miR-217-5p, hsa-miR-218-2-3p, hsa-miR-218-5p, hsa-miR-219a-5p, hsa-miR-221-3p, hsa-miR-2278, hsa-miR-24-3p, hsa-miR-2467-3p, hsa-miR-25-3p, hsa-miR-299-5p, hsa-miR-29a-3p, hsa-miR-3074-5p, hsa-miR-31-3p, hsa-miR-31-5p, hsa-miR-3135b, hsa-miR-3140-3p, hsa-miR-3183, hsa-miR-3187-3p,
hsa-miR-320c, hsa-miR-330-3p, hsa-miR-331-5p, hsa-miR-335-5p, hsa-miR-340-5p, hsa-miR-3606-5p, hsa-miR-3613-3p, hsa-miR-3619-5p, hsa-miR-3646, hsa-miR-3678-3p, hsa-miR-3690, hsa-miR-375-3p, hsa-miR-377-3p, hsa-miR-3934-5p, hsa-miR-3936, hsa-miR-412-3p, hsa-miR-423-3p, hsa-miR-4254, hsa-miR-4291, hsa-miR-4327, hsa-miR-4445-5p, hsa-miR-4446-3p, hsa-miR-4456, hsa-miR-4511, hsa-miR-4517,
hsa-miR-4519, hsa-miR-4520-2-3p, hsa-miR-4520-3p, hsa-miR-4529-5p, hsa-miR-4639-3p, hsa-miR-4640-5p, hsa-miR-4675, hsa-miR-4687-3p, hsa-miR-4714-5p, hsa-miR-4721, hsa-miR-4722-5p, hsa-miR-4723-3p, hsa-miR-4725-5p, hsa-miR-4726-5p, hsa-miR-4741, hsa-miR-4753-5p, hsa-miR-4779, hsa-miR-4782-3p, hsa-miR-483-3p, hsa-miR-483-5p, hsa-miR-484, hsa-miR-490-3p, hsa-miR-504-3p, hsa-miR-504-5p, hsa-miR-508-3p,
hsa-miR-520d-5p, hsa-miR-524-5p, hsa-miR-541-3p, hsa-miR-548aa, hsa-miR-548ac, hsa-miR-548ap-3p, hsa-miR-548as-3p, hsa-miR-548at-3p, hsa-miR-548at-5p, hsa-miR-548ay-3p, hsa-miR-548bb-3p, hsa-miR-548d-3p, hsa-miR-548h-3p, hsa-miR-548t-3p, hsa-miR-548z, hsa-miR-5583-3p, hsa-miR-5590-3p, hsa-miR-561-3p, hsa-miR-577, hsa-miR-592, hsa-miR-597-5p, hsa-miR-607, hsa-miR-6077, hsa-miR-615-5p, hsa-miR-636,
hsa-miR-646, hsa-miR-6499-3p, hsa-miR-6508-3p, hsa-miR-6509-5p, hsa-miR-654-5p, hsa-miR-6733-3p, hsa-miR-6754-3p, hsa-miR-6762-5p, hsa-miR-6766-3p, hsa-miR-6768-3p, hsa-miR-6769a-5p, hsa-miR-6769b-3p, hsa-miR-6769b-5p, hsa-miR-6778-5p, hsa-miR-6783-3p, hsa-miR-6794-3p, hsa-miR-6800-3p, hsa-miR-6816-3p, hsa-miR-6835-3p, hsa-miR-6837-3p, hsa-miR-6845-5p, hsa-miR-6847-5p, hsa-miR-6877-5p, hsa-miR-6881-5p, hsa-miR-6885-3p,
hsa-miR-7-5p, hsa-miR-7110-3p, hsa-miR-7152-5p, hsa-miR-761, hsa-miR-764, hsa-miR-8062, hsa-miR-8079, hsa-miR-876-3p, hsa-miR-921, hsa-miR-922, hsa-miR-92a-2-5p, hsa-miR-93-5p
